# Prostate_Davis06_28genes

Organism: Homo sapiens
Source: GeneSigDB
Tissue: Prostate
Study organism: Human
Platform: affy_U133A
Source paper: PMID 16433906, Table11

Table 1 Fold changes in selected genes treated with SB715992 tested by microarray analysis.

Genes (24):
ACVR2B, BCL10, CDKN1B, CDKN1C, CDKN2B, CHD2, CNOT3, DUSP10, EGFR, ELF3, FGF5, FRK, IL11, ITGB2, MAP2K2, MAP3K12, MAP3K14, NODAL, PPBP, SYK, TARDBP, TGFB1, TNFSF15, WT1
